Set: Malignant Neoplasm Of Mouth
Species: Homo sapiens
Database: Enrichr library GeDiPNet 2023
Set type: genes associated with a disease
Resource: http://gedipnet.bicnirrh.res.in/

Genes (9):
- GPN1 (GPN-loop GTPase 1)
- FAM227B (family with sequence similarity 227 member B)
- NR2F2-AS1 (NR2F2 antisense RNA 1)
- CDKN2B-AS1 (CDKN2B and CDKN2A antisense cis and trans regulatory RNA 1)
- LAMC3 (laminin subunit gamma 3)
- HLA-DQB1 (major histocompatibility complex, class II, DQ beta 1)
- TRIM5 (tripartite motif containing 5)
- CLPTM1L (CLPTM1 like)
- ADH1B (alcohol dehydrogenase 1B (class I), beta polypeptide)
